# eukaryotic translation initiation factor 2 complex assembly (GO:1905143)

Organism: Homo sapiens
Source: miEAA, GO Annotations indirect mature

microRNAs (8):
- hsa-miR-361-5p
- hsa-miR-324-5p
- hsa-miR-16-5p
- hsa-miR-877-3p
- hsa-miR-101-3p
- hsa-miR-671-5p
- hsa-miR-30a-5p
- hsa-miR-1227-3p
